# potassium channel regulator activity

Organism: Homo sapiens
Source: miEAA, miRPathDB GO Molecular function mature

microRNAs (4):
- hsa-miR-21-5p
- hsa-miR-31-5p
- hsa-miR-3201
- hsa-miR-4791
